HCFC1 ES-E14 mm9
Mus musculus, Enrichr library ENCODE TF ChIP-seq 2015

Set type: target genes near binding peaks of a transcription factor in ChIP experiments
Resource: http://genome.ucsc.edu/ENCODE/downloads.html

Genes (2000):
1110038F14Rik, 1110059G10Rik, 1110065P20Rik, 1300002E11Rik, 1500015A07Rik, 1600012H06Rik, 1700001L05Rik, 1700030C10Rik, 1700030J22Rik, 1700105P06Rik, 1700123M08Rik, 1810014B01Rik, 1810044D09Rik, 1810062O18Rik, 2210417A02Rik, 2310011J03Rik, 2410004B18Rik, 2610005L07Rik, 2810001G20Rik, 2810408I11Rik, 2900009J06Rik, 2900060B14Rik, 2900076A07Rik, 2900097C17RIK, 3110021A11Rik,
4632427E13Rik, 4833428L15Rik, 4833439L19Rik, 4921531C22Rik, 4930405A21Rik, 4930429B21Rik, 4930447C04Rik, 4930473A02Rik, 4930502E09Rik, 4930506C21Rik, 4930525G20Rik, 4930579K19Rik, 4931419H13Rik, 4932412D23Rik, 4933439C10Rik, 5430405H02Rik, 6330418K02Rik, 8430429K09Rik, 9130401M01Rik, 9230116N13Rik, 9430015G10Rik, 9430038I01Rik, A930005H10Rik, AA543186, Aagab,
Aars2, Aarsd1, Aasdh, Abca1, Abcc4, Abcc5, Abcd1, Abcd3, Abcd4, Abcf1, Abcf2, Abhd10, Abhd12, Abhd17b, Abl2, Abraxas2, Abt1, Acads, Acadvl, Acat1, Acbd3, Acbd6, Accs, Acsl4, Actr10,
Actr6, Acvr1, Adarb1, Adck5, Adipor1, Ado, Adprs, Adsl, ADSS, Aff1, Afg3l2, Aftph, Agfg1, Agl, Agtrap, Ahi1, AI846148, Aimp2, Aip, Ak3, Akap10, Akap13, Akap9, Akirin2, Akr1a1,
Akr1b1, Alg10, Alg14, Alg3, Alkbh1, Alkbh3, Als2, Amacr, Amn1, Amz2, Anapc1, Anapc11, Anapc13, Anapc5, Angel1, Ankle2, Ankra2, Ankrd13d, Ankrd28, Anks1b, Anks3, Ankzf1, Ap3m1, Ap3s2, Ap4e1,
Ap5b1, Apba3, Apc, Apex1, Hap1, Aplf, Apmap, Arb2a, Arf1, Arfgap1, Arfgef2, Arfip2, Arhgap12, Arhgap17, Arhgap26, Arhgap28, Arhgap39, Arhgap42, Ark2c, Arl15, Arl16, Arl5b, Arl6ip4, Armc10, Armc7, Armcx5,
Armh3, Arnt, Arpc2, Arrdc1, Asap2, Asb1, Asb3, Asb6, Ascc3, Asns, Atad3a, Atad3aos, Atf6, Atf6b, Atg10, Atg14, Atg16l2, Atg2b, Atg4c, Atg4d, Atg5, Atg7, Atl2, Atox1, Atp1b2,
Atp5f1e, Atp5me, Atp5mj, Atp5mk, Atp5pd, Atp5po, Atp6v0a1, Atp6v0c, Atp6v0c-ps2, Atp6v1c1, Atp6v1e1, Atp6v1f, Atp7a, Atrip, Atxn3, Atxn7l1, AU022252, AU040320, Azi2, B3galnt1, B3galt4, B4galnt1, B4galnt3, Babam2, Bace1,
Bag1, Bag3, Bak1, Banf1, Barx2, Bbs1, Bbs12, Bbs9, BC003965, BC016423, BC022687, BC025920, BC026590, BC027231, BC030867, BC037034, BC048403, BC048644, BC055324, BC068281, Bcap29, Bckdk, Bcl10, Bcl2l11, Bcl2l13,
Bcl7a, Bclaf3, Bdp1, Bet1, Bfar, Birc6, Blcap, Blmh, Bloc1s4, Bloc1s6, Blzf1, Bod1, Bod1l, Bola3, Boll, Brd3, Brf1, Brix1, Brk1, Brms1, Brms1l, Bscl2, Btaf1, Btbd8, Btbd9, Btg2,
Btg3, Bub1b, Bud13, C030006K11Rik, C1ql4, C530005A16Rik, C78339, C920021L13Rik, Cab39, Cabin1, Cacul1, Cad, Cahm, Calcoco1, Calr3, Camk2g, Cand1, Capn7, Capzb, Carnmt1, Cars1, Casp2, Casp8ap2, Castor1, Cbl,
Ccar2, Ccbe1, Ccdc117, Ccdc126, Ccdc127, Ccdc137, Ccdc150, Ccdc167, Ccdc25, Ccdc57, Ccdc66, Ccdc86, Ccdc88a, Ccn1, Ccndbp1, Ccnh, Cct5, Cct8, Ccz1, Cd2ap, Cd2bp2, Cd47, Cdadc1, Cdc14a, Cdc23,
Cdc37, Cdc42bpb, Cdc42bpg, Cdc42ep4, Cdc45, Cdc50a, Cdk10, Cdk17, Cdk2, Cdk20, Cdk5, Cdk5rap1, Cdk5rap3, Cdkn1b, Cdkn2aip, Cdv3, Cebpzos, Cenatac, Cenpn, Cenpw, Cep162, Cep164, Cep192, Cep250, Cep70,
Cep72, Cers2, Cers5, Cert1, Cfap20, Cfdp1, Cggbp1, Champ1, Chchd1, Chd1l, Chic2, Chm, Chmp1a, Chn2, Chst15, Ciao1, Ciao2b, Ciao3, Cib1, Cipc, Cisd1, Cisd2, Ckap2, Clpb, Clpp,
Clptm1l, Clstn2, Cmss1, Cmtm6, Cmtr1, Cnep1r1, Cnih4, Cnot11, Cnpy2, Coa3, Cog1, Cog2, Cog3, Cog5, Cog7, Col13a1, Col18a1, Commd4, Commd5, Commd6, Commd9, Copb1, Copg1, Cops4, Cops7b,
Cops8, Cops9, Copz1, Coq10b, Coq6, Coq8a, Coro1c, Cox10, Cox14, Cox18, Cox19, Cox6b1, Cox7a2l, Cpap, Cplx3, Cpne9, Cpsf2, Cpsf3, Cpsf7, Crbn, Creb3, Crlf3, Csnk2a1, Csnk2a2, Csrnp2,
Csrp1, Cstb, Ctbs, Ctnna2, Ctnnal1, Ctnnbl1, Ctsl, Ctu1, Ctu2, Cul9, Cutc, Cwc25, Cwc27, Cwf19l1, Cyb561, Cyb561d1, Cyb561d2, Cyb5b, Cyb5d2, Cyb5r1, Cyc1, Cyp20a1, Cyth2, D030028A08Rik, D930048N14Rik,
Dab1, Dad1, Dand5, Dars2, Daxx, Dbf4, Dbnl, Dbr1, Dbt, Dcaf10, Dcaf12, Dclre1c, Dcp1a, Dcps, Dctn2, Dctn6, Dcun1d5, Ddb1, Ddi2, Ddit4, Ddost, Ddt, Ddx1, Ddx20, Ddx21,
Ddx23, Ddx24, Ddx31, Ddx47, Ddx5, Ddx50, Ddx52, Dennd1b, Dennd6b, Depdc1b, Depdc5, Depdc7, Dffa, Dgcr8, Dgke, Dgki, Dgkq, Dgkz, Dhdds, Dhrs13, Dhx16, Dhx35, Dhx8, Diablo, Diaph2,
Dido1, Dimt1, Dis3l2, Dlst, Dmac2l, Dmrta2, Dna2, Dnaaf8, Dnajb13, Dnajb6, Dnajc11, Dnajc13, Dnajc17, Dnajc18, Dnajc25, Dnajc3, Dnajc5, Dnajc9, Dnpep, Dnttip2, Dock1, Dock4, Dock6, Dohh, Dpagt1,
Dpcd, Dph6, Dpm2, Dpy19l4, Dqx1, Dr1, Drg2, Dscc1, Dstn, Dtd1, Dtl, Dtx2, Dtymk, Dus4l, Dusp23, Dusp5, Dvl2, Dync2h1, Dync2i2, E230016M11Rik, E2f1, Eaf1, Ears2, Ebna1bp2, Eci1,
Edf1, Eea1, Eef1g, Eef2, Eef2k, Eefsec, Efl1, Efna4, Eftud2, Ehd3, Eif1ax, Eif2ak3, Eif2b1, Eif2b5, Eif3d, Eif3h, Eif3l, Eif4enif1, Eif4g1, Eif5, Eif5a2, Elmo1, Elmod3, Eloa, Elovl2,
Elovl6, Elp1, Elp6, Eme2, Emsy, Endov, Enox2, Entr1, Epb41, Eps15, Eps15l1, Eral1, Erc1, Ercc3, Ercc4, Ercc6l2, Ercc8, Eri2, Erlin2, Ern1, Ero1a, Espl1, Esr2, Ess2, Esyt2,
Etnk2, Ets2, Etv3, Exo1, Exoc2, Exoc3, Exoc7, Exosc2, Exosc4, Exosc7, Ext2, Ezh2, F2r, F3, F630042J09Rik, Faap100, Fahd1, Fahd2a, Fam120b, Fam120c, Fam133b, Fam13b, Fam149b, Fam163b, Fam171a2,
Fam204a, Fam219b, Fam53a, Fam78a, Fam98a, Fam98b, Fancd2, Fance, Farsa, Fastkd2, Fastkd5, Fbl, Fbxl12, Fbxl12os, Fbxl6, Fbxl9, Fbxo10, Fbxo36, Fbxo38, Fbxo43, Fbxo47, Fbxo6, Fbxw8, Fcsk, Fdps,
Fibp, Ficd, Fign, Fis1, Fkbp3, Fkbp8, Fkbp9, Flcn, Flvcr1, Flywch1, Fmnl3, Fn1, Fnbp1, Fnta, Fos, Foxk1, Foxo6, Fpgs, Fpgt, Frg1, Frmd5, Frs2, Fstl4, Fxn, Fzd10os,
Fzd7, Gabpb2, Gadd45gip1, Galnt4, Galnt9, Garem1, Gas2l1, Gatb, Gatd3a, Gba2, Gcc1, Gcc2, Gcn1, Gdap2, Gdi2, Get4, Gfer, Gfm1, Gfm2, Gfod2, Gfus, Gga3, Ggact, Ggcx, Ggh,
Ggnbp1, Gins3, Gk5, Gle1, Gli2, Gli3, Glod4, Gltp, Gm10658, Gm10785, Gm12191, Gm13483, Gm15772, Gm16023, Gm16677, Gm20753, Gm2093, Gm2518, Gm2a, Gm3230, Gm5113, Gm5129, Gm6644, Gmcl1, Gmnn,
Gmppa, Gmppb, Gnb1l, Gnl3l, Gnpda2, Gopc, Gosr2, Gpaa1, Gpatch1, Gpatch2, Gpatch4, Gphr, Gpr107, Gpr157, Gpr160, Gpr75, Gprasp1, Gps2, Gpt2, Grb2, Greb1l, Grn, Grpel1, Gsk3b, Gstcd,
Gtf2f2, Gtf2h2, Gtf2h3, Gtf2h4, Gtf2h5, Gtf3c3, Guf1, H1f1, H2az2, Hacd3, Haus1, Haus2, Haus3, Haus4, Haus5, Haus6, Haus8, Hcfc1r1, Hcn3, Hdac5, Hdgf, Hdhd2, Heatr1, Heca, Hells,
Hemk2, Herpud2, Hexd, Hibadh, Hic2, Hif1an, Higd2a, Hltf, Hmgb1, Hnrnpc, Homer3, Hormad1, Hpf1, Hps4, Hs1bp3, Hs3st3a1, Hscb, Hsd17b12, Hsd17b8, Hsd3b7, Hsf1, Hspa5, Htra2, Hus1b, Hyou1,
Iars1, Icam1, Icmt, Id1, Id2, Id4, Ier2, Ier3, Ift140, Ift43, Ift46, Ift54, Ift88, Iftap, Igf2bp2, Ighmbp2, Igsf9b, Il17d, Ilf3, Ilk, Imp4, Impdh2, Inava, Incenp, Ing5,
Ino80c, Inpp5e, Inpp5f, Inppl1, Ints1, Ints11, Ints15, Ints2, Intu, Ipo4, Ipo8, Ipo9, Iqgap2, Iqgap3, Irak2, Irf2bpl, Isca2, Ist1, Itga4, Itpr1, Itprid2, Ivns1abp, Izumo4, Josd1, Josd2,
Jpt1, Jrk, Kank2, Kansl2, Kars1, Kat2a, Katnbl1, Kbtbd3, Kcna3, Kcnh1, Kcnj12, Kctd13, Kctd18, Kctd21, Kctd3, Kctd5, Kdm5a, Kdm5b, Kdm6a, Kdm8, Kdsr, Kif1c, Kif20a, Kif3a, Kif3b,
Kif3c, Kifbp, Klhl12, Klhl17, Klhl20, Klhl25, Klhl7, Klhl9, Kpna2, Krtcap2, Ksr1, Lama1, Lamp1, Lamtor3, Las1l, Lca5l, Ldah, Dld, Ldlrad4, Leng8, Leo1, Letm1, Lgr4, Lig4, Lin7c,
Tgs1, Lipe, Lmbr1l, Lmbrd2, Lmf1, Lmo4, Lonp1, Lpar2, Lpin1, Lrch3, Lrguk, Lrig1, Lrpprc, Lrrc45, Lrrc49, Lrrc51, Lrrc58, Lrrc75a, Lrriq3, Lsm11, Lsm5, Lsm7, Ltn1, Lyar, Lyrm2,
Mad2l1, Mad2l2, Maff, Mak16, Maml1, Manea, Map2k1, Map2k3, Map2k5, Map2k6, Map3k2, Mapk1ip1l, MARC2, Marchf8, Mark2, Mast1, Mast4, Max, Mbd5, Mbip, Mbtps2, Mcat, Mcfd2, Mcmbp, Mdh1,
Mdm4, Me2, Mecr, Med15, Med18, Med23, Med24, Med4, Med6, Med9, Med9os, Mei4, Men1, Mettl15, Mettl25b, Mettl5, Mfap1a, Mfn1, Mfn2, Mga, Mgat5, Mgat5b, Mgrn1, Micos13, Micu2,
Mief1, Mif4gd, Miga1, Mindy1, Mir1955, Mir212, Mir320, Mir3960, Mis12, Mitd1, Mllt3, Mmgt1, Mmp17, Mmut, Mns1, Moap1, Mob1a, Mob1b, Mob2, Mocs3, Mgat2, Morc3, Morn2, Mpi, Mpv17,
Mrm1, Mrm3, Mrnip, Mrpl1, Mrpl10, Mrpl12, Mrpl16, Mrpl17, Mrpl2, Mrpl20, Mrpl21, Mrpl22, Mrpl28, Mrpl3, Mrpl34, Mrpl35, Mrpl39, Mrpl45, Mrpl52, Mrpl53, Mrpl54, Mrpl55, Mrpl57, Mrpl58, Mrps10,
Mrps14, Mrps18a, Mrps2, Mrps25, Mrps26, Mrps31, Mrps33, Mrtfa, Msh3, Msrb3, Mtbp, Mtch2, Mtcl1, Mtmr10, Mtmr2, Mtmr6, Mtmr9, Mto1, Mtor, Mtr, Mtx3, Mvb12a, Mxi1, Mycbp, Mycbp2,
Mycn, Mydgf, Myg1, Myh9, Myl6b, Mzt1, Mzt2, N4bp2l2, Naa35, Naa50, Nacc1, Naf1, Nampt, Napb, Napg, Nars1, Nat9, Naxd, Naxe, Ncam1, Ncapd3, Ncbp2, Ncbp3, Nceh1, Nckipsd,
Ncoa7, Ncs1, Ndrg3, Ndufa10, Ndufa12, Ndufa2, Ndufa6, Ndufaf1, Ndufaf4, Ndufaf6, Ndufaf8, Ndufb7, Ndufb8, Ndufb9, Ndufc1, Ndufs4, Ndufs8, Ndufv1, Necap1, Nek6, Nemp2, Neo1, Neu3, Neurog1, Nfkbib,
Nfrkb, Nfx1, Nfxl1, Nfyb, Nicn1, Nifk, Nipa2, Nle1, Nme6, Nmnat1, Nmt2, Noazfp, Nol10, Nomo1, Nono, Nop10, Notum, Nox4, Npl, Nploc4, Npnt, Nprl3, Nptx2, Nr6a1, Nrde2,
Nrip3, Nsa2, Nsl1, Nsmce2, Nsrp1, Nsun5, Nt5dc1, Nthl1, Nudt12, Nudt14, Numb, Nup107, Nup133, Nup155, Nup188, Nup214, Nup37, Nup43, Nup54, Nup93, Lnpk, Nutf2, Nutf2-ps1, Nxn, Nxph3,
Nxt1, Odc1, Ogdhl, Ogfod1, Ogfod2, Ola1, Opa3, Ophn1, Orai1, Orc1, Ormdl1, Os9, Oser1, Osgep, Ost4, Ostc, Otud4, Otud5, Otud7b, Oxld1, Pacrg, Pacrgl, Pacs1, Pafah1b2, Pafah2,
Pagr1a, Paics, Palb2, Pam, Pank2, Pank3, Panx1, Papola, Paqr3, Paqr8, Park7, Parm1, Parp11, Parp2, Parp4, Parpbp, Patl1, Paxbp1, Pcbp3, Pcgf1, Pcgf3, Pcif1, Pcsk7, Pcx, Pdap1,
Pdcd10, Pdcd6ip, Pdcl3, Pde5a, Pde7a, Pdgfa, Pdha1, Pdhx, Pdia4, Pdia6, Pdlim1, Pdlim7, Pdpk1, Pdss2, Pef1, Pepd, Per2, Perp, Pex12, Pex14, Pex19, Pex39, Pex6, Pex7, Pigf,
Pgls, Pgm3, Pgpep1, Phaf1, Phb1, Phf7, Phf8, Phlda3, Phospho1, Phyhipl, Phykpl, Pias1, Picalm, Piezo1, Pigm, Pigo, Pigq, Pigs, Pigu, Pigv, Pigx, Pik3c2a, Pikfyve, Pipox, Pisd,
Pisd-ps3, Pitrm1, Pitx1, Pkp2, Pla2g12a, Pla2g15, Plcb1, Plcg1, Pld2, Plekha4, Plekhg3, Plk1, Plxnb1, Pmf1, Pmm2, Pmpca, Pnpla8, Pnrc2, Pofut2, Pola1, Pola2, Pold1, Pold2, Poldip2, Pole2,
Pole4, Poll, Poln, Polq, Polr1c, Polr1has, Polr3a, Polr3d, Pomgnt1, Pomgnt2, Pomp, Pop1, Porcn, Pot1a, Pou4f1, Ppa1, Ppard, Ppcdc, Ppfibp1, Ppib, Ppid, Ppif, Ppig, Ppil2, Ppil3,
Ppil4, Ppp1r11, Ppp1r15a, Ppp1r37, Ppp2r3c, Ppp6r2, Pqbp1, Prcc, Prdm4, Prdx2, Preb, Prelid2, Prickle1, Prim1, Primpol, Prkacb, Prkag1, Prkar1a, Prkcd, Prkd3, Prmt5, Prpf18, Prpf19, Prr14l, Prrc1,
Prss50, Psat1, Pskh1, Psma2, Psmb6, Psmb7, Psmc3, Psmc4, Psmd1, Psmd10, Psmd11, Psmd12, Psmd14, Psmd3, Psme3ip1, Psph, Pstk, Ptbp3, Ptcd1, Ptdss2, Ptk2, Ptpn11, Ptpn13, Ptpn21, Pts,
Pttg1ip, Pum3, Pus1, Pus7, Pusl1, Pwp2, Pygo1, Pyroxd1, Qsox2, Qtrt1, R3hcc1l, Rab11fip4, Rab12, Rab18, Rab1b, Rab21, Rab22a, Rab2b, Rab5a, Rab6a, Rabac1, Rabgap1, Rabl3, Rac1, Racgap1,
Rack1, Rala, Raly, Ranbp2, Ranbp6, Rangap1, Rara, Rars1, Rasgef1b, Rb1cc1, Rbbp4, Rbbp9, Rbfa, Rbl1, Rbm28, Rbm34, Rbm3os, Rbm5, Rbm8a, Rbsn, Rcc2, Recql, Reep4, Rexo2, Rfxap,
Rgs19, Rhbdd2, Rhno1, Rhot1, Rhpn2, Rida, Rint1, Riok2, Ripor1, Rlig1, Rlim, Rmdn3, Rmnd5a, Rnaseh2a, Rnf103, Rnf113a1, Rnf141, Rnf17, Rnf20, Rnf41, Rnf6, Rnft1, Rnpc3, Rnu11, Rnu12,
Rora, Rpa1, Rpap1, Rpap2, Rpe, Rpl13a, Rpl15, Rpl17, Rpl23, Rpl23a, Rpl28, Rpl29, Rpl32, Rpl36, Rpl36al, Rpl37, Rpl37a, Rplp2, Rpp25l, Rps13, Rps16, Rps2, Rps23, Rps24, Rps27,
Rps27a, Rps27rt, Rps29, Rps6ka2, Rps8, Rps9, Rptor, Rpusd4, Rras2, Rrm1, Rrn3, Rrp12, Rrp15, Rrp36, Rsl1, Rtcb, Rtf2, Rundc3a, Rusc2, Sack1d, Safb, Samd10, Samtor, Sarnp, Sars2,
Sbds, Scaf1, Scfd1, Scg5, Sclt1, Sco2, Scube3, Sdhaf2, Sdhaf3, Sec22b, Sec23a, Sec23ip, Sec24c, Sel1l, Selenow, Sephs2, Sepsecs, Septin10, Serbp1, Serf1, Serf2, Serinc3, Sesn3, Setd2, Setdb2,
Setmar, Sf3a3, Sf3b2, Sfswap, Sft2d1, Sft2d2, Sgsm3, Sh3bgrl2, Sh3gl1, Sh3rf1, Shcbp1, Shmt2, Shq1, Sigmar1, Sik1, Sike1, Sil1, Sirt6, Skap2, Skil, Slain1, Slc11a2, Slc16a14, Slc16a6, Rfc1,
Slc25a16, Slc25a17, Slc25a26, Slc25a32, Slc27a4, Slc31a2, Slc33a1, Slc35b4, Slc35f1, Slc35f2, Slc35g1, Slc35h1, Slc36a1, Slc38a10, Slc38a9, Slc39a6, Slc39a7, Slc48a1, Slc49a4, Slc4a2, Rft1, Slc5a3, Slc61a1, Slc7a1, Slc7a6os,
Slirp, Slu7, Slx1b, Smad1, Smap2, Smarcd1, Smarcd2, Smc3, Smc6, Smg5, Smg6, Smg8, Smg9, Smim11, Smim12, Smim13, Smim7, Smim8, Smndc1, Smurf1, Smyd4, Smyd5, Snapc1, Snapin, Snhg20,
Snhg26, Snhg4, Snhg5, Snhg7, Snip1, Snrk, Snrnp200, Snrnp25, Snrnp27, Snrnp48, Snrnp70, Snrpb, Snrpc, Snrpd1, Snrpf, Snrpg, Snu13, Snupn, Snx11, Snx12, Snx14, Snx16, Snx29, Snx33, Snx8,
Socs2, Sorl1, Sowahb, Spag5, Spag7, Spata13, Spata17, Spata33, Spc24, Spc25, Spcs2, Spdl1, Specc1, Spg11, Sphk2, Spint1, Spock1, Spout1, Spring1, Sprtn, Spry1, Spryd4, Sptlc1, Spty2d1, Add1,
Srp14, Srp68, Srpk1, Srprb, Srrm2, Srrm4, Srrt, Srsf1, Srsf11, Ss18, Ssna1, Ssr2, Ssr4, Ssx2ip, St3gal3, St3gal5, Stam, Stard7, Stat2, Stat3, Stau2, Steep1, Stk16, Stk25, Stk4,
Stoml1, Strada, Stradb, Strip1, Strn, Stx5a, Stx8, Stxbp1, Stxbp2, STXBP3A, Suds3, Sufu, Sumo3, Supt16, Supt3, Sycp2, Syndig1, Syne1, Syne2, Tab3, Tacc3, Taf11, Taf12, Taf1b, Taf7,
Taok1, Tapt1, Tasp1, Tbc1d19, Tbc1d2, Tbc1d22a, Tbc1d23, Tbc1d7, Tbce, Tbcel, Tbl3, Tbp, Tbrg4, Tcam1, Tcea2, Tcf12, Tcf15, Tchp, Tdp1, Tedc2, Tent4b, Terf2, Terf2ip, Tert, Tex10,
Tex19.1, Tfb1m, Tfeb, Tfip11, Tgds, Tgfbrap1, Tgif2, Tgoln2, Thada, Thap11, Thap3, Thap4, Them4, Thoc2, Thoc3, Thop1, Timcc, Timm23, Timm50, Tinf2, Tiprl, Tln1, Tm9sf2, Tmc4, Tmco1,
Tmed8, Tmem106c, Tmem115, Tmem126b, Tmem132a, Tmem147, Tmem165, Tmem167b, Tmem175, Tmem179b, Tmem184b, Tmem186, Tmem201, Tmem214, Tmem230, Tmem234, Tmem256, Tmem260, Tmem44, Tmem70, Tmem87a, Tmem97, Tmtc4, Tmub1, Tmx1,
Tnpo1, Tob1, Tob2, Toe1, Tollip, Tomm22, Tonsl, Topbp1, Tor1a, Tpgs1, Tpgs2, Tpk1, Tpm2, Tpp2, Tpra1, Tpx2, Tra2a, Trappc1, Trappc4, Trappc5, Trdmt1, Triap1, Trim14, Trim35, Trim37,
Trim52, Trip11, Trip13, Trip4, Trmt1, Trmt10c, Trmt44, Trmt5, Trmt61a, Trnau1ap, Trp53bp2, Trp53inp2, Trpc4ap, Tsen34, Tsfm, Tspan31, Tsr2, Ttc13, Ttc21a, Ttc4, Ttc9b, Ttll4, Ttpa, Tuba4a, Tubb4b,
Tubgcp4, Tusc2, Tut7, Txn1, Uba1, Uba6, Ubac1, Ubap1, Ube2d-ps, Ube2j2, Ube2n, Ube2r2, Ube3a, Ube3b, Uba52, Ubiad1, Ublcp1, Ubox5, Ubr1, Ubxn11, Ubxn2a, Ubxn4, Uchl3, Uevld, Ufm1,
Uggt1, Uimc1, Ulk2, Umad1, Unc45a, Unc5b, Upf2, Uqcrc1, Uqcrc2, Uqcrfs1, Urm1, Uso1, Usp10, Usp15, Usp25, Usp39, Usp4, Usp48, Usp5, Usp53, Usp6nl, Utp11, Utp23, Utp25, Utp3,
Uxt, Vamp4, Vapa, Vcl, Vcpkmt, Vgll2, Virma, Vma21, Vps11, Vps25, Vps26b, Vps28, Vps33b, Vps37a, Vps37b, Vps4a, Vps51, Vps52, Vps53, Vrk1, Vta1, Vti1b, Wars1, Wasl, Wdfy3,
Wdr1, Wdr24, Wdr31, Wdr41, Wdr45b, Wdr5, Wdr7, Wdr76, Wdr91, Whr1, Wnk2, Wsb1, Wwc2, Wwox, Wwp1, Xab2, Xk, Xpc, Xpo6, Xrcc2, Xrcc5, Ydjc, Yes1, Yif1b, Yipf3,
Yipf5, Yju2, Yju2b, Ylpm1, Yrdc, Ythdc1, Ythdc2, Ywhab, Ywhae, Ywhah, Yy2, Zbed4, Zbtb1, Zbtb17, Zbtb21, Zbtb33, Zbtb43, Zbtb48, Zbtb49, Zbtb6, Zc3h13, Zc3h15, Zc3h18, Zc3hav1l, Zcchc9,
Zcrb1, Zdhhc17, Zdhhc3, Zdhhc7, Zfand1, Zfp11, Zfp111, Zfp113, Zfp114, Zfp119b, Zfp12, Zfp128, Zfp133-ps, Zfp142, Zfp148, Zfp160, Zfp169, Zfp189, Zfp2, Zfp239, Zfp251, Zfp260, Zfp266, Zfp322a, Zfp326,
Zfp346, Zfp354a, Zfp354b, Zfp358, Zfp367, Zfp37, Zfp384, Zfp389, Zfp420, Zfp426, Zfp449, Zfp455, Zfp456, Zfp457, Zfp472, Zfp518a, Zfp521, Zfp560, Zfp574, Zfp580, Zfp593, Zfp595, Zfp598, Zfp599, Zfp60,
Zfp606, Zfp61, Zfp637, Zfp652os, Zfp653, Zfp658, Zfp664, Zfp688, Zfp691, Zfp704, Zfp707, Zfp738, Zfp746, Zfp747, Zfp764, Zfp770, Zfp772, Zfp780b, Zfp790, Zfp809, Zfp821, Zfp839, Zfp85, Zfp862-ps, Zfp865,
Zfp874a, Zfp879, Zfp90, Zfp94, Zfp940, Zfp953, Zfyve1, Zfyve27, Zhx1, Zic3, Zik1, Zim1, Zmat1, Zmiz1, Zmynd19, Zng1, Znhit3, Znrf3, Zranb2, Zscan20, Zscan22, Zscan26, Zscan29
